TRAPPC6B (Homo sapiens): relations recorded in curated interaction databases

TRAPPC6B interacts with BCL2L14 (IntAct/BioGRID) [PMID 26186194, 28514442, 30833792, 33961781]; BMP2K (IntAct) [PMID 35452674]; CCDC102B (IntAct/BioGRID) [PMID 28514442]; CUL3 (BioGRID) [PMID 35563538]; GAB2 (BioGRID) [PMID 33961781]; GLB1 (IntAct/BioGRID) [PMID 28514442, 33961781]; GOLM1 (IntAct) [PMID 27569582]; HOXB6 (BioGRID) [PMID 33961781]; HUNK (BioGRID) [PMID 33961781]; IFITM1 (BioGRID) [PMID 34709727]; IFITM3 (BioGRID) [PMID 34709727]; KCNQ3 (BioGRID) [PMID 33961781]; KCTD3 (IntAct/BioGRID) [PMID 28514442, 33961781]; MAP1A (BioGRID) [PMID 33961781]; MTHFD1L (BioGRID) [PMID 33961781]; OTUB2 (BioGRID) [PMID 33961781]; PTCH1 (BioGRID) [PMID 26885983]; RAB3IP (IntAct) [PMID 21273506]; RAB43 (BioGRID) [PMID 33961781]; RIGI (BioGRID) [PMID 32513696]; RUFY4 (BioGRID) [PMID 33961781]; SLC31A1 (BioGRID) [PMID 33961781]; STMN4 (IntAct/BioGRID) [PMID 28514442, 33961781]; TBC1D14 (IntAct/BioGRID) [PMID 28514442, 33961781]; TESMIN (BioGRID) [PMID 33961781].
TRAPPC6B interacts with TGOLN2 (IntAct/BioGRID) [PMID 29568061]; TRAPPC1 (IntAct/BioGRID) [PMID 16828797, 28514442, 33961781, 35271311]; TRAPPC10 (BioGRID) [PMID 21525244]; TRAPPC11 (BioGRID) [PMID 33961781, 35271311]; TRAPPC12 (IntAct/BioGRID) [PMID 21525244, 26186194, 28514442, 33961781]; TRAPPC13 (BioGRID) [PMID 33961781]; TRAPPC2 (IntAct/BioGRID/HPRD) [PMID 18930054, 21525244, 28514442, 33961781, 35271311]; TRAPPC2B (IntAct/BioGRID/HPRD) [PMID 18930054, 21525244, 28514442, 33961781, 35271311]; TRAPPC2L (BioGRID) [PMID 21525244, 33961781]; TRAPPC3 (IntAct/DIP/BioGRID/HPRD) [PMID 16828797, 16908848, 18930054, 21525244, 26344197]; TRAPPC3L (BioGRID) [PMID 21525244]; TRAPPC4 (BioGRID) [PMID 26344197]; TRAPPC5 (IntAct/BioGRID) [PMID 28514442, 33961781]; TRAPPC6A (IntAct/BioGRID/HPRD) [PMID 18930054, 21525244]; TRAPPC8 (BioGRID) [PMID 21525244, 33961781]; TRAPPC9 (HPRD) [PMID 18930054].
TRAPPC6B is in a complex with TRAPPC1 (IntAct/CORUM) [PMID 14681455, 21525244, 24917561, 27066478]; TRAPPC10 (IntAct/CORUM) [PMID 14681455, 21525244, 24917561, 27066478]; TRAPPC11 (CORUM) [PMID 21525244]; TRAPPC12 (CORUM) [PMID 21525244]; TRAPPC13 (IntAct) [PMID 14681455, 24917561, 27066478]; TRAPPC2 (IntAct/CORUM) [PMID 14681455, 21525244, 24917561, 27066478]; TRAPPC2B (IntAct) [PMID 14681455, 24917561, 27066478]; TRAPPC2L (IntAct/CORUM) [PMID 14681455, 21525244, 24917561, 27066478]; TRAPPC3 (IntAct/CORUM) [PMID 14681455, 21525244, 24917561, 27066478]; TRAPPC3L (CORUM) [PMID 21525244]; TRAPPC4 (IntAct/CORUM) [PMID 14681455, 21525244, 24917561, 27066478]; TRAPPC5 (IntAct/CORUM) [PMID 14681455, 21525244, 24917561, 27066478]; TRAPPC6A (CORUM) [PMID 21525244]; TRAPPC8 (CORUM) [PMID 21525244]; TRAPPC9 (IntAct/CORUM) [PMID 14681455, 21525244, 24917561, 27066478].